# P-type atpase transporters (P-TMT)

Organism: Drosophila melanogaster
Source: FlyBase gene groups

Na[+]/k[+] transporting p-atpase subunits (ATP-NK) (8):
- Atpalpha (Na pump alpha subunit)
- CG11703 (uncharacterized protein)
- CG33310 (uncharacterized protein)
- CG5250 (uncharacterized protein)
- JYalpha (JYalpha)
- nrv1 (nervana 1)
- nrv2 (nervana 2)
- nrv3 (nervana 3)

Sarco(endo)plasmic reticulum calcium transporting p-atpases (ATPIIA) (2):
- SERCA (Sarco/endoplasmic reticulum Ca(2+)-ATPase)
- SPoCk (Secretory Pathway Calcium atpase)

P4-atpase phospholipid flippase subunits (FLIP-P4) (7):
ATP8A, ATP8B, CG33298, CG4301, Cdc50, CG31729, CG9981

Plasma membrane calcium transporting p-atpases (ATPIIB) (1):
PMCA

Copper transporting p-atpases (ATPIB) (1):
- ATP7 (ATP7)

Type v p-atpases (ATPV) (2):
anne, CG6230

Identifier: FBgg0001895
Parent terms: subgroup of P-p-bond-hydrolysis-driven transporters (PPTMT)
Child terms with annotated genes: Na[+]/k[+] transporting p-atpase subunits (ATP-NK) (8); Sarco(endo)plasmic reticulum calcium transporting p-atpases (ATPIIA) (2); P4-atpase phospholipid flippase subunits (FLIP-P4) (7); Plasma membrane calcium transporting p-atpases (ATPIIB) (1); Copper transporting p-atpases (ATPIB) (1); Type v p-atpases (ATPV) (2)
